Gene list: NCI-H82
Species: Homo sapiens
Database: Harmonizome dataset COSMIC Cell Line Gene CNV Profiles
Set type: cell line
Association: gene-cell line associations by copy number variation of gene across cell lines
Measurement: copy number variation by microarray

High copy number (43):
GREB1L, SLC7A8, EXOC5, ROCK1, AP5M1, BCL2L2-PABPN1, KCNH5, PELI2, CCDC198, PPP1R3E, HOMEZ, MIR208A, PABPN1, NAA30, EFS, SLC22A17, MYH6, MYH7, ARMH4, ACTR10, CMTM5, SLC35F4, BCL2L2, IL25, SDC2,
CPQ, CD8A, ANAPC1P1, CD8B, TRAC, OTX2, CCDC175, TMEM260, OTX2-AS1, TRD, TRA, TRAV12-1, RTN1, LRRC9, CCAT1, POU5F1B, MIR1204, PVT1

Low copy number (4):
- BANK1 (B cell scaffold protein with ankyrin repeats 1)
- FAM86DP (family with sequence similarity 86 member D, pseudogene)
- EEF1DP3 (eukaryotic translation elongation factor 1 delta pseudogene 3)
- CES1P1 (carboxylesterase 1 pseudogene 1)
